Organism: Homo sapiens
Source: Enrichr library lncHUB lncRNA Co-Expression
Set type: genes whose expression correlates most with the named gene across public RNA-seq samples
Resource: https://amp.pharm.mssm.edu/lnchub/

Genes (100):
- AKAIN1 (A-kinase anchor inhibitor 1)
- APLP1 (amyloid beta precursor like protein 1)
- ATP1A3 (ATPase Na+/K+ transporting subunit alpha 3)
- ATP8A2 (ATPase phospholipid transporting 8A2)
- BEGAIN (brain enriched guanylate kinase associated)
- BSCL2 (BSCL2 lipid droplet biogenesis associated, seipin)
- CACNA2D3 (calcium voltage-gated channel auxiliary subunit alpha2delta 3)
- CALM2 (calmodulin 2)
- CAMK4 (calcium/calmodulin dependent protein kinase IV)
- CDK5R2 (cyclin dependent kinase 5 regulatory subunit 2)
- CELF3 (CUGBP Elav-like family member 3)
- CELF4 (CUGBP Elav-like family member 4)
- CHGA (chromogranin A)
- CHGB (chromogranin B)
- CHRNA3 (cholinergic receptor nicotinic alpha 3 subunit)
- CHRNB4 (cholinergic receptor nicotinic beta 4 subunit)
- CPLX2 (complexin 2)
- CYB561 (cytochrome b561)
- DBH (dopamine beta-hydroxylase)
- DDC (dopa decarboxylase)
- DGKK (diacylglycerol kinase kappa)
- DIABLO (diablo IAP-binding mitochondrial protein)
- DISP2 (dispatched RND transporter family member 2)
- DKK3 (dickkopf Wnt signaling pathway inhibitor 3)
- DRD2 (dopamine receptor D2)
- DRGX (dorsal root ganglia homeobox)
- DYNC1I1 (dynein cytoplasmic 1 intermediate chain 1)
- EPHA8 (EPH receptor A8)
- FAM163A (family with sequence similarity 163 member A)
- GCH1 (GTP cyclohydrolase 1)
- GNG4 (G protein subunit gamma 4)
- GPR22 (G protein-coupled receptor 22)
- HAND1 (heart and neural crest derivatives expressed 1)
- HAND2 (heart and neural crest derivatives expressed 2)
- HCN1 (hyperpolarization activated cyclic nucleotide gated potassium channel 1)
- HNRNPUL2-BSCL2 (HNRNPUL2-BSCL2 readthrough (NMD candidate))
- INA (internexin neuronal intermediate filament protein alpha)
- INSRR (insulin receptor related receptor)
- JAKMIP1 (janus kinase and microtubule interacting protein 1)
- KCNB2 (potassium voltage-gated channel subfamily B member 2)
- KCNG4 (potassium voltage-gated channel modifier subfamily G member 4)
- KCNQ2 (potassium voltage-gated channel subfamily Q member 2)
- L1CAM (L1 cell adhesion molecule)
- MAB21L1 (mab-21 like 1)
- MAB21L2 (mab-21 like 2)
- MAGEE2 (MAGE family member E2)
- MARCHF4 (membrane associated ring-CH-type finger 4)
- MRAP2 (melanocortin 2 receptor accessory protein 2)
- NAP1L5 (nucleosome assembly protein 1 like 5)
- NGB (neuroglobin)
- NPBWR2 (neuropeptides B and W receptor 2)
- NSG2 (neuronal vesicle trafficking associated 2)
- NTRK1 (neurotrophic receptor tyrosine kinase 1)
- OPRM1 (opioid receptor mu 1)
- PAK3 (p21 (RAC1) activated kinase 3)
- PENK (proenkephalin)
- PHOX2A (paired like homeobox 2A)
- PHOX2B (paired like homeobox 2B)
- PLCXD3 (phosphatidylinositol specific phospholipase C X domain containing 3)
- PRCD (photoreceptor disc component)
- PTPRN2 (protein tyrosine phosphatase receptor type N2)
- RAB3C (RAB3C, member RAS oncogene family)
- RET (ret proto-oncogene)
- RGS5 (regulator of G protein signaling 5)
- RIMBP2 (RIMS binding protein 2)
- SCG2 (secretogranin II)
- SCG5 (secretogranin V)
- SCN3B (sodium voltage-gated channel beta subunit 3)
- SCRT2 (scratch family transcriptional repressor 2)
- SEZ6L2 (seizure related 6 homolog like 2)
- SHF (Src homology 2 domain containing F)
- SLC24A2 (solute carrier family 24 member 2)
- SLC6A2 (solute carrier family 6 member 2)
- SPOCK3 (SPARC (osteonectin), cwcv and kazal like domains proteoglycan 3)
- ST8SIA3 (ST8 alpha-N-acetyl-neuraminide alpha-2,8-sialyltransferase 3)
- STMN2 (stathmin 2)
- STRA6 (signaling receptor and transporter of retinol STRA6)
- SYP (synaptophysin)
- SYT2 (synaptotagmin 2)
- SYT4 (synaptotagmin 4)
- TAGLN3 (transgelin 3)
- TBX20 (T-box transcription factor 20)
- TCEAL6 (transcription elongation factor A like 6)
- TCEAL7 (transcription elongation factor A like 7)
- TERF2IP (TERF2 interacting protein)
- TH (tyrosine hydroxylase)
- TMEM130 (transmembrane protein 130)
- TMEM179 (transmembrane protein 179)
- TMEM63C (transmembrane protein 63C)
- TMIE (transmembrane inner ear)
- TMOD1 (tropomodulin 1)
- TMX4 (thioredoxin related transmembrane protein 4)
- TPBGL (trophoblast glycoprotein like)
- TSTD2 (thiosulfate sulfurtransferase like domain containing 2)
- TTC8 (tetratricopeptide repeat domain 8)
- TUB (TUB bipartite transcription factor)
- UNC79 (unc-79 subunit of NALCN channel complex)
- UNC80 (unc-80 subunit of NALCN channel complex)
- VAT1L (vesicle amine transport 1 like)
- VWA5B2 (von Willebrand factor A domain containing 5B2)

Set: FAM222A-AS1
